Organism: Mus musculus
Source: MSigDB 2026.2.Mm, WikiPathways

Members (33):
Abi1, Casp3, Casp8, Chuk, Eif2ak2, Fadd, Ikbkb, Ikbke, Ikbkg, Irak1, Irak2, Irak3, Irak4, Irf3, Mal, Map2k6, Mapk14, Mxd3, Myd88, Nfkb1, Nfkb2, Nr2c2, Ralbp1, Tab2, Tbk1,
Ticam1, Ticam2, Tirap, Tlr2, Tlr3, Tlr4, Traf3, Traf6

Set: WP_TOLL_LIKE_RECEPTOR_SIGNALING
Toll like receptor signaling
Exact source: WP88
